mammary duct
Homo sapiens, Harmonizome dataset TISSUES Text-mining Tissue Protein Expression Evidence Scores

Channel conveying the milk secreted by the lobes of the breast to and through the nipples. (BRENDA Tissue and Enzyme Source Ontology, BTO_0002845)

Set type: tissue
Association: protein-tissue associations from automated text-mining of biomedical literature
Measurement: association by text-mining

Genes (151):
ESR1, SLCO5A1, PPP1R9B, ERRFI1, TDRD6, KRT72, PGR, ERBB2, PARD6B, UQCRC2, LALBA, SAR1B, NENF, HGF, BRCA1, TP53, SCRIB, SULT1A2, THBS3, KRT7, MET, PRKCI, CTHRC1, CSN1S1, FAP,
AREG, INSIG2, CTSZ, PPP1CA, CSN2, PADI2, LGR4, CITED1, TFAP2C, CLDN3, HOXC6, CCND1, S100A2, MAML2, MIR183, PELP1, PTHLH, PIP, IFI16, ATP5PO, NDUFS3, PRKCSH, SULT1A3, STAT5A, S100A11,
KLHL2, NOTCH2NLA, NOTCH2, IDH1, CDH1, FUT1, IL24, KRT17, ESR2, NOS1, RBP2, EMP1, TRIM25, MMP19, DDR2, ASPN, GLI1, PLAUR, CRABP2, LMO2, COL3A1, CCND2, CTRL, MIR17, NME1,
NEO1, PIK3CA, HRAS, DDR1, CPEB1, SDHB, DCC, RAP1A, IDH2, PPP3R1, CTSD, HEY2, ROBO1, CHGA, DVL1, RUNX3, EGFR, CSH1, AXL, IQGAP1, F11R, CSH2, JUP, PPIA, PPP1CB,
SPHK1, SLCO2B1, MIR145, TBX3, CTNNB1, CDSN, DSP, ITGA3, WNT10B, MFGE8, ID1, GNRH2, SFN, SULT1A4, PRSS21, S100A4, TAGLN, H2AX, SULT1E1, PTH, TAP1, LMNA, ARPP21, NPY, NHERF1,
UBE2S, SYP, CYB5A, FOXA1, COL7A1, ETV4, FGFR1, AXIN2, MEFV, CALD1, ATM, ARRB1, CYP21A2, GLI3, MAP2K1, SCARB2, CYLD, KRT14, KRT8, ABCG2, CYP2E1, CD36, CYP3A4, SCARB1, CP,
ACE
